# glycine, serine and threonine metabolic pathway

Organism: Rattus norvegicus
Source: Rat Genome Database Pathway Ontology annotations
Evidence codes: IDA direct assay; IEA electronic annotation

Those metabolic reactions involved in the synthesis of glycine, serine and threonine and which are intimately connected with serine being synthesized from glycine and threonine.

Genes annotated directly (2):
- Shmt2 (serine hydroxymethyltransferase 2): IDA PMID:3110140; IEA from KEGG
- Shmt1 (serine hydroxymethyltransferase 1): IDA PMID:3110140; IEA from KEGG

Genes annotated directly: IEA from KEGG (30):
Agxt Agxt2 Alas1 Alas2 Aldh7a1 Amt Aoc3 Bhmt Cbs Chdh Cth Dao Dld Dmgdh Gamt Gatm Gcat Gldc Glyctk Gnmt Maoa Maob Phgdh Pipox Psat1
Psph Sardh Sds Srr Tdh

Identifier: PW:0000047
Parent terms: is a amino acid metabolic pathway (KEGG)
